# GO2000045 regulation of g1 s transition of mitotic cell cycle

Organism: Rattus norvegicus
Source: miEAA, miRWalk GO mature

microRNAs (3):
rno-miR-15a-5p, rno-miR-16-5p, rno-miR-322-5p
